RRP8 (Homo sapiens): relations recorded in MSigDB transcription factor motif sets

RRP8 has its expression controlled by EGR1; EGR2; EGR3; MAZ; MYC; RELA; ZBTB14.